Disease: obstructive hydrocephalus
Species: Rattus norvegicus
Database: Alliance of Genome Resources disease annotations
Description: A hydrocephalus characterized by cerebrospinal fluid obstruction in the ventricular system.
Identifier: DOID:14159
Synonyms: non-communicating hydrocephalus; noncommunicating hydrocephalus
Parent terms: is a hydrocephalus
Evidence codes: IEA electronic annotation

Associated genes (1):
- Myo9a (myosin IXA): implicated via orthology, IEA based on Myo9a (Mmu)
